# nuclear polyadenylation-dependent snRNA catabolic process

Organism: Schizosaccharomyces pombe
Source: Gene Ontology annotations
Aspect: biological process
Evidence codes: IBA biological aspect of ancestor

The chemical reactions and pathways occurring in the nucleus and resulting in the breakdown of a small nuclear RNA (snRNA) molecule, initiated by the enzymatic addition of a sequence of adenylyl residues (polyadenylation) at the 3' end the target snRNA.

Genes annotated directly (2):
- rrp6 (exosome 3'-5' exoribonuclease subunit Rrp6): involved in, IBA
- air1 (TRAMP complex zinc knuckle subunit Air1): involved in, IBA

Identifier: GO:0071037
Parent terms: is a snRNA catabolic process; is a nuclear RNA surveillance
